# nicotinate-nucleotide diphosphorylase (carboxylating) activity

Organism: Saccharomyces cerevisiae S288C
Source: Gene Ontology annotations
Aspect: molecular function
Evidence codes: IBA biological aspect of ancestor; IEA electronic annotation; IMP mutant phenotype; RCA reviewed computational analysis

Catalysis of the reaction: CO2 + diphosphate + nicotinate D-ribonucleotide = 5-phospho-alpha-D-ribose 1-diphosphate + 2 H+ + quinolinate.

Genes annotated directly (1):
- BNA6 (nicotinate-nucleotide diphosphorylase (carboxylating)): enables, IMP PMID:12062417; IEA; IBA; RCA (part of NAD+ biosynthetic process; occurs in cytosol; has input hydron; has input quinolinate(2-); has input 5-O-phosphonato-alpha-D-ribofuranosyl diphosphate(5-)); 2 more

Identifier: GO:0004514
Synonyms: nicotinate-nucleotide pyrophosphorylase (carboxylating) activity
Parent terms: is a pentosyltransferase activity
